Compound: 6-aminohexanoic acid
Species: Homo sapiens
Database: DSigDB
Evidence: approved drug, PubChem bioassay activity

Targets (2):
- PLAT (plasminogen activator, tissue type)
- PLG (plasminogen)
